Organism: Homo sapiens
Source: Enrichr library BioPlex 2017
Set type: proteins that physically interact with the named protein or belong to its complex
Resource: http://bioplex.hms.harvard.edu/

Genes (16):
- IDI2 (isopentenyl-diphosphate delta isomerase 2)
- MEIS1 (Meis homeobox 1)
- SSBP3 (single stranded DNA binding protein 3)
- SSBP4 (single stranded DNA binding protein 4)
- ACTB (actin beta)
- LDB1 (LIM domain binding 1)
- SSBP2 (single stranded DNA binding protein 2)
- PBX3 (PBX homeobox 3)
- RBSN (rabenosyn, RAB effector)
- PARS2 (prolyl-tRNA synthetase 2, mitochondrial)
- PBX2 (PBX homeobox 2)
- PBX1 (PBX homeobox 1)
- MAB21L1 (mab-21 like 1)
- POTEF (POTE ankyrin domain family member F)
- MEIS2 (Meis homeobox 2)
- PKNOX2 (PBX/knotted 1 homeobox 2)

Set: LMX1B
